Organism: Homo sapiens
Source: ChEA3 tissue library, urinary
Content: genes co-expressed with the factor in samples of this tissue

Co-expressed genes (300):
BMS1P2, TAS2R12P, GUCY2C, ZFP90, PARGP1, TMEM260, RP11-295P9.13, CSNK1G1, RP11-15H20.8, NKAPP1, PRSS51, RP11-697N18.3, VDAC1P8, RPS3AP34, HMGN2P28, YTHDF3, OR2A1, KIF27, RNASE3, UBXN8, RP11-403I13.9, AF011889.5, RP11-236F9.2, ZNF718, RP11-84A14.6,
OR52V1P, RP11-407P15.1, RP11-100G15.12, PFN1P8, XX-FW81066F1.2, CC2D2B, PDPK2P, STRIP1, AC007272.3, ZNF137P, PGBD4P3, RP5-937E21.8, CTD-2285G11.1, IQCH, RPL23AP51, SUGT1P1, RAB40A, RP11-119D9.4, BMS1P4, CCDC196, AC016582.2, PFN1P4, TRGV1, CEP164P1, NFATC3,
ADAM20P1, BMS1P21, LMO7DN, LRRC37BP1, RP11-73B2.6, MRPL35P3, PFN1P3, AC130709.1, CTD-2666L21.1, RP4-614O4.11, SPDYE1, CR848007.2, RP11-343C2.9, PKD1L3, BMS1P7, CTD-2313N18.7, SIGLEC22P, CIBAR1, ANKRD62P1, GLUD1P2, PDXDC1, RP11-508N22.9, RP11-369J21.13, FAM91A1, CYP2G1P,
LGALS9DP, AC006116.20, AC004381.8, RP11-193F5.4, DEFB109D, GHRL, ANTXRLP1, RP11-301M17.1, FAM187B2P, H3P4, RP11-43F13.1, RP11-146B14.1, RP11-505K9.4, SRP54-AS1, RP11-23J9.6, GLUD1P6, PPP1R2P1, MISFA, VENTXP6, TRGV3, RP11-605P22.1, TRIM26BP, RP11-50E11.2, RP11-885B4.2, SUGT1,
RP3-511B24.5, RP11-474N8.9, RNASE2, OR52H2P, ZBTB32, RP11-157L3.6, AC018804.6, PGA5, ENPP7P1, RP11-402G3.5, SCAMP1, RP13-210D15.4, GS1-114I9.3, RP11-495P10.10, AC090958.5, AC002429.5, IDSP1, HAPSTR1, TEX12, SLC30A5, ZNF839, UHRF2P1, RP11-262H14.11, SPTLC1P1, RP11-382B18.5,
ZNF705EP, RP11-134E15.1, CLDN34, C14orf180, RPS10P2, RP11-23J9.7, OR51K1P, RAB40AL, CTXN2, RP11-266K4.1, OR2C3, AP002884.2, OR6E1P, PARG, IGKJ2, RP11-77K12.5, KLRA1P, MIPEPP3, GLUD1P3, RP11-586K12.13, RP11-113D6.10, TRGV2, FAM238A, PSPC1P1, XXBAC-BPG181B23.6,
RP5-875O13.6, OR5AH1P, SMURF2P1, HMGN2P27, RP5-1173I20.1, NR2E3, CCDC192, RP11-58C22.1, KRT18P12, MBL1P, SMG1P6, EEF1DP2, RP11-402G3.3, OR2A42, RPS21P4, ZBTB45P1, ESRRAP2, AC144568.4, AC055876.1, OR7E47P, RP1-172H20.4, RP11-100G15.10, RP3-465N24.5, VPS11, CCDC180,
RP11-119F19.4, OR3A3, PARP4P3, AGAP13P, HNRNPA1P7, SUGT1P3, GJA9, PPP1R2, RP11-403P17.5, RPS4XP16, CTC-295J13.3, RP11-795F19.5, RP11-252A24.2, AC007875.2, AC213203.1, AC092835.2, RP11-574K11.31, OR5BK1P, AC023908.1, ZNF705A, RP11-727A23.1, RP11-848G14.2, RFPL1, RP11-343C2.7, LA16C-306E5.2,
NBPF1, ULK4P2, RP11-123K3.4, RP11-303G3.6, SYNJ2BP-COX16, ARSLP1, ADAM21, HMGN2P35, REP15, ACKR5, CYP4F25P, RP11-403F21.4, PTP4A1P6, RP11-458D21.5, GS1-259H13.13, POM121L9P, RP11-1223D19.2, RP11-141C7.5, TEX21P, ENPP7P3, TSTD3P, RPL23AP34, GCSHP3, CCL27, HMGB1P35,
AC131097.4, WASHC2FP, ACOT6, RP13-33H18.1, BMS1P12, AC007389.1, ANOS2P, GOLGA8M, RP11-213G2.1, HCG27, MRPS31P4, RP11-727A23.8, RP1-302G2.5, LINC00674, RP4-777O23.3, LILRA3, PFN1P6, AC027682.1, CCPG1, GPR79P, PDPR, FBXL13, SPDYE18, RP11-27I1.4, NPPA,
RP11-419C5.2, TPTE2P3, ZNF550, TSSK1B, RP11-204M4.2, RP11-74M13.5, KRTAP5-11, RSU1P3, RP11-346J10.2, AC243587.1, HMGN2P5, RP11-475I24.9, AC005779.2, RP11-111F5.5, AGAP10P, RP1-172N19.1, TAOK1, RP11-214K3.25, RP11-756A22.7, CHRNB2, BTNL10P, PDXDC2P, DEFB109B, RP11-506K19.1, RP11-274B21.13,
OFD1P6Y, LRRC37A6P, CHRM1, ANKRD18CP, OR10AB1P, HSFY2, CYP4F29P, PTCHD3P1, CCDC175, PDPK1, ZNF512, GOLM2, RP11-244K5.6, TBC1D26, RP11-98L12.2, ZNF729, FAM86FP, RPL23AP53, RP11-134G8.6, RNASE4, PHF24, ZNF596, RP11-690I21.3, RP11-472I20.5, XXBAC-BPG32J3.20

Transcription factor: ZNF518A (zinc finger protein 518A)
